mitochondrial tryptophanyl-tRNA aminoacylation
Schizosaccharomyces pombe, Gene Ontology annotations

The process of coupling tryptophan to tryptophanyl-tRNA in a mitochondrion, catalyzed by tryptophanyl-tRNA synthetase. In tRNA aminoacylation, the amino acid is first activated by linkage to AMP and then transferred to either the 2'- or the 3'-hydroxyl group of the 3'-adenosine residue of the tRNA.

Identifier: GO:0070183
Parent terms: is a tryptophanyl-tRNA aminoacylation; is a tRNA aminoacylation for mitochondrial protein translation
Aspect: biological process
Evidence codes: IBA biological aspect of ancestor; IC inferred by curator

Genes annotated directly (1):
- msw1 (tryptophan--tRNA (Trp) ligase Msw1): involved in, IC; IBA
